Transcription factor: CHAMP1 (chromosome alignment maintaining phosphoprotein 1)
Species: Homo sapiens
Database: ChEA3, GTEx co-expression library
Content: the 300 genes whose expression follows the factor's most closely across GTEx samples

Co-expressed genes (300):
MED1, MGAT2, SMG8, POMK, POP1, ALG11, UTP23, KTI12, RIOK2, DHX33, ABCE1, EPRS1, BRIX1, NANP, PGBD4, LCMT2, ASCC3, UTP3, GTF2H3, NIP7, TARS1, MTDH, POLR1F, ALG10, PRKDC,
ZNF670-ZNF695, RPL7L1, HEATR1, FANCB, NIPA2, GART, ANAPC1, EIF2AK4, ALG10B, NIFK, MAK16, IGF2BP3, UTP14A, SRP72, POLH, UTP25, GNPNAT1, TRIAP1, ZNF221, WDR3, SPTY2D1, FBXO22, C6orf120, DCAF13, KLHL9,
ZSCAN20, IARS1, DBR1, NUP37, ZNF669, ZNF805, EMC1, QNG1, WDR36, CENPBD1P, ZNF84, METTL18, SEC23IP, TGS1, GTF2H2C, COA7, ZNF215, SLX4IP, ZNF225, PPAT, ZNF45, LINC00449, FBXO5, SLC35B2, DDX18,
ZBTB6, YY2, PTRH2, TAF1B, MRM2, DSCC1, RECQL, NOL11, ZBTB24, METTL13, TAF2, TMX1, BRCA2, PCDHGA11, SNRPE, WDR12, MTERF1, SHQ1, DARS2, UMPS, WASHC5, TRAM2, SIKE1, FASTKD3, BOLA2,
LINC01465, ZNF699, EXO5, GARS1, FAF2, HPS6, TRAM1, RAD50, CHEK1, METTL2A, SMG1P6, GUSBP5, YIPF5, PPP1R8, TRMT5, EIF2S2, MBTPS2, TAF1A, NDC1, YARS2, TIGAR, GATC, UGGT1, ZNF557, PMM2,
ZFP69B, PSMD5, ZNF597, TRIM44, LNCTAM34A, RNASEH1, UTP15, NUFIP1, PALB2, PRMT6, LINC01204, PCDHGB4, SAAL1, WDR89, SMCR8, ZNF845, ZNF625, VIRMA, CTR9, KNOP1, HAUS2, POLR1B, DNAJC14, TNPO1, UFSP1,
MARS2, ELAC1, ZNF155, RHBDD1, GTPBP4, UTP20, BORA, MDM2, POLR2B, SLC30A6, ZNF813, SP2-AS1, TIGD6, ULBP3, ICE1, WDR43, NUCLEOLIN, DNAAF2, ZNF501, NOC3L, PHAX, BCDIN3D, KRR1, SLC9A7, MTX3,
BLOC1S4, RPUSD2, HTR7P1, ZNF485, ULBP1, MAP10, XPOT, POLR1G, PUS7L, SRFBP1, CENPL, API5, ZNF26, PDE12, DUSP12, EIF2S1, PARS2, PAICS, STAT1, CENPI, TMX3, QTRT2, MME, RRAS2, RPL13AP20,
TSR1, PDF, PSME3, CDC23, CCT6A, BCL2L2-PABPN1, CSTF1, RSPRY1, WDR4, ZNF281, DOLK, UCK2, ZNF724, G3BP1, TRMT10C, ERCC8, DCLRE1A, LINC01775, PWP1, MRPL3, ZNF619, EIF3A, NRAS, CYB5R5, TIPRL,
MIR17HG, LLPH, SMC2, TIPIN, SRSF10, AZI2, CDK4, EXOSC2, CCNJ, ZBTB38, LINC00630, KIAA1586, SNRPB2, CCT5, ANKRD28, ZCCHC4, WDHD1, SKP2, RPP40, SHMT2, NOLC1, DIS3, TGFBRAP1, GTF2H1, PFAS,
AIRIM, YME1L1, TIMM8A, GEMIN6, ZNF322, DCUN1D5, POLR1A, NEIL3, IKBIP, ANKRD33B, HOXC8, YTHDF2, TUBB, NOP14, DDX6, LINC02015, RARS1, ERCC6L, TWNK, YTHDF3, GTF3C3, MFAP1, FAM120A, ATIC, PURPL,
TMA16, DIRC1, TRIM56, FKTN, SRR, GNAS-AS1, ALKBH8, RFC3, PRPF4, POLE2, RPS17, RAB3GAP2, ZBED4, MOCS3, TRPM7, CLP1, COPB1, ZNF623, GTPBP10, RUMY2, CALU, ZNF264, CIP2A, LINC01111, NAA15
